Organism: Homo sapiens
Source: Gene Ontology annotations
Aspect: biological process
Evidence codes: IBA biological aspect of ancestor; IEA electronic annotation; IMP mutant phenotype; ISS sequence or structural similarity; TAS traceable author statement

Genes annotated directly (8):
- MIR142 (microRNA 142): involved in, ISS (occurs in cerebral cortex)
- MMP8 (matrix metallopeptidase 8): acts upstream of, ISS (part of cellular response to lipopolysaccharide; part of positive regulation of neuroinflammatory response) PMID:25049354
- TAFA3 (TAFA chemokine like family member 3): involved in, ISS; IBA
- TTBK1 (tau tubulin kinase 1): involved in, IMP (occurs in hippocampal formation; occurs in visual cortex) PMID:19118186
- STAP1 (signal transducing adaptor family member 1): involved in, ISS; IEA
- LRRK2 (leucine rich repeat kinase 2): involved in, IEA
- CCL3 (C-C motif chemokine ligand 3): involved in, TAS PMID:29518356
- TREM2 (triggering receptor expressed on myeloid cells 2): involved in, IMP PMID:24990881; ISS (occurs in cerebral cortex); IBA; IEA

Complexes and other annotated entities (1):
- hsa-miR-155-5p: acts upstream of, ISS (part of cellular response to hypoxia)

GO term: positive regulation of microglial cell activation
Any process that activates or increases the frequency, rate or extent of microglial cell activation.
Identifier: GO:1903980
Synonyms: up regulation of microglial cell activation; up-regulation of microglial cell activation; upregulation of microglial cell activation
Parent terms: is a positive regulation of macrophage activation; is a positive regulation of neuroinflammatory response; is a regulation of microglial cell activation
Regulates: positively regulates microglial cell activation
